MTA3
Homo sapiens, miEAA, NPInter mature

microRNAs (30):
hsa-miR-3153, hsa-miR-148a-3p, hsa-miR-564, hsa-miR-3681-3p, hsa-miR-152-3p, hsa-miR-214-3p, hsa-miR-1271-5p, hsa-miR-1264, hsa-miR-761, hsa-miR-128-3p, hsa-miR-4429, hsa-miR-7-2-3p, hsa-miR-1286, hsa-miR-27b-3p, hsa-miR-320b, hsa-miR-3151-5p, hsa-miR-3177-3p, hsa-miR-185-3p, hsa-miR-432-3p, hsa-miR-320d, hsa-miR-890, hsa-miR-758-3p, hsa-miR-148b-3p, hsa-miR-96-3p, hsa-miR-27a-3p,
hsa-miR-320c, hsa-miR-508-3p, hsa-miR-216a-3p, hsa-miR-100-3p, hsa-miR-337-3p
